# hsa-miR-141

Organism: Homo sapiens
Source: Harmonizome dataset TargetScan Predicted Nonconserved microRNA Targets
Set type: microRNA
Association: target gene-microRNA associations predicted using nonconserved miRNA seed sequences
Measurement: association by computational motif search

Genes (438):
UGT1A4, SUPT20H, IRF6, PRRG1, NBPF11, HS6ST2, ZNF284, TRMT9B, UGT1A10, UGT1A1, UGT1A7, UGT1A8, MCIDAS, UGT1A9, UGT1A5, UGT1A6, TCF24, ZNF431, PDCD2, DCAF4, SLC1A7, PF4V1, UGT1A3, CSTA, SNTN,
FAM24A, THAP5, TPK1, NBPF15, ITGA11, SDR16C5, BBS10, RSAD2, SEC23A, CCDC73, FKBP1A, ZNF248, PMP2, LRRK2, ZNF100, ST3GAL6, SUGT1, NOX5, PLGLB1, AVPR1A, PLGLB2, LY9, SNRPD1, FMO3, XPOT,
JAGN1, C6orf141, TESK2, ALKAL2, TOMM7, TBX21, MLANA, SELE, TMPRSS11F, ICE2, HEATR5A, MFF, RB1CC1, TMEM41B, RUNX1, TAC1, SLC11A2, PABPC4, RSL24D1, ABL1, SCUBE2, CNBP, USP49, PIN4, SULT1C2,
ZNF416, ATP6V0D2, TRUB1, PTGDR, KCTD3, ZNF705D, CDKN3, MPZL2, NOM1, IRS4, ZNF432, ADAMTS8, RIOK3, GABPB1, DISC1, LACC1, APPL1, CD80, POFUT1, CCNG1, KIF1B, MEOX2, ASPH, MACC1, SENP7,
SERPINB9, MRPL22, IGSF6, ZNF655, COX11, AQP11, THSD4, TNFSF4, DDOST, RBM7, LBR, FAM161A, SAPCD2, HSPA13, SERPINB13, OSBPL3, WDR33, SLC6A15, OPA3, FLT1, IER3IP1, FAM24B, CEP43, ADAM23, SLC60A2,
NUDT13, NIPSNAP3B, MTCL1, MYLK3, LCP2, INSL5, TRPC5OS, PLEKHH1, C5orf63, WDR44, BKGD, STAT5A, SLC35A5, ASTN1, CORIN, ZNF662, ZNF599, ZNF677, GDAP1, FBXW2, MRPL15, PLCL1, GRB10, IL6R, PLD6,
LGR4, MTHFS, DDX59, ZNF558, TDRD6, KCNIP4, TBC1D5, MCPH1, NDNF, ALG2, HSPA4L, PRR11, SLC25A15, SMIM15, FNDC9, UBXN8, ST20-MTHFS, TAF12, NOX1, ARPC5, TENT4B, SNRPB2, LAMP2, ADGRE5, KIDINS220,
AK2, BAG2, NAP1L2, ACOT13, FRA10AC1, EEPD1, PDK2, ITGA6, SMIM7, B3GNT2, TASOR, CCDC144NL, CD2AP, BCL9, LATS2, LZIC, SOCS5, ACP5, SUMO1, LTBP1, HTR2A, NAP1L4, SLITRK2, USH2A, CBR4,
ZNF12, HDAC9, GNAI1, COG3, PAK1IP1, ZFPM2, NOL9, PHF14, DNAL1, RNF20, LHFPL6, CD163, ACSL3, ABCB10, STK3, MAGEB4, GPR137C, CCDC47, PCBP3, ZNF606, SCP2, KBTBD13, DARS1, SVBP, SYNE3,
PCDH10, HOPX, SLC25A27, GRIA4, SPATA6L, SPDL1, CEP57, LOXL1, PSMA5, SESTD1, SDHC, ANKS1B, ATE1, TMEM100, GSTT2B, FAP, JAZF1, FBXO3, RNF222, SMCO3, DLAT, ITPRID2, EGFR, UCP3, TNFAIP6,
OR7D2, TSEN2, GSTT2, FAM9A, MAN1C1, SSX2IP, FAM9B, PGRMC2, DORIP1, RSPO2, OGG1, LRRC27, FAM180A, ZMYM2, CST9L, TNFRSF10D, RANBP6, ELOVL2, THAP9, PHETA2, GABRG1, ANGPTL1, SLC7A2, RAB3D, C5orf22,
PPM1H, LIMCH1, NSL1, IBA57, SLC19A2, SLC25A16, LYSMD3, ZKSCAN2, E2F4, DDX43, GDAP2, PCK1, LOX, ERP29, RWDD3, DNAAF5, PCDH8, AP3S1, GABRA5, FAM9C, RNF7, EDA, RPL36A, PTGER4, CT47A1,
CT47A9, ZSCAN23, CT47A6, CT47A5, LOC643802, ADCY7, RFX7, CGNL1, APC2, MRPL44, CT47A7, SEH1L, CT47A4, CT47A3, CT47A2, KMT5B, SHTN1, PRDM1, CT47A8, SLC16A14, PNMA5, C1orf116, PLEKHA8, TRMT112, OSGIN2,
CT47A11, GET1, CT47A10, GTF2H5, ABCB8, SLC10A2, BEAN1, TBCEL, CARD8, CRIP2, KLHL7, TRAM1, ZNF549, CFDP1, MEGF10, ZNF235, STRN, FST, EDA2R, ESYT3, EDDM3A, CCNYL1, ARHGEF26, DHX40, TMEM192,
COL15A1, GSN, PFKM, SLC10A7, MIS18BP1, PRKD1, PATJ, ASTN2, STXBP1, HMGB1, CT47B1, GOLT1B, PPP2R5E, TMEM209, SDHD, ALG13, TMEM87A, DDX24, KAZN, FAT4, FPR3, ELMOD1, SAP25, PRKAB1, ATM,
GNL1, OR51E1, SNAPIN, CDCA2, VEZT, YY1, C18ORF21, PDHA1, ATG12, PRH1, PPM1E, RAB27B, PGK1, ZNF234, SULF2, C1QTNF7, ZNF649, CXCL1, DZIP1, WDR59, ACTA1, RPA1, SAMTOR, APH1B, LANCL1,
MICU3, SIAE, UNC13C, RECQL, MSANTD3-TMEFF1, CEP85L, VSX1, DYNC1I1, JADE2, TRIM4, ARRB1, ORMDL3, GLI3, ESPL1, IREB2, STK26, RALGPS2, SDC2, MARVELD1, KLHL8, OGN, BICD2, NUP98, KLF11, BCKDHB,
ZNF90, ALS2, SPEF1, ZNF502, ZCCHC8, ZNF33A, ATP6V1G1, SIAH2, SMC2, DPY19L1, CSMD3, TMEFF1, SELENOP

Link: http://www.targetscan.org/cgi-bin/targetscan/vert_70/targetscan.cgi?mirg=hsa-miR-141
